Organism: Homo sapiens
Source: ChEA3, ARCHS4 co-expression library
Content: the 300 genes whose expression follows the factor's most closely across public RNA-seq samples

Co-expressed genes (300):
LEFTY1 GRPR LEFTY2 FGF17 NODAL CYP26A1 LAPTM4B GATA6 CBX3P9 CCKBR CER1 RRM2P2 CCDC81 OTX2 FAM90A3 FAM90A18 FAM90A19 FAM90A14 SSX19P PRKACG ABCD1P5 FOXQ1 SOX17 MIXL1 FGF6
FZD5 MOS RHOBTB3 FAM90A5 ZNF571 TBL1Y KCNK12 LRIG3 ARL4D ROR2 FAM90A16 P3H2 RPL38 OR10J3 H2AX PTENP1 SLC2A3 PLSCR2 FZD7 GRP CECR7 RPL6P27 FTH1P23 FTH1P10 SLC5A9
ATP5MC1P3 PTCHD3 GATA4 DHH HMGA1P3 MAGEB17 EPO KRT18P3 DPPA2 GPR78 IL22RA2 OR2T4 RBM8A CBX3P4 TRMT44 CALCR EFNA2 EOMES PMS2 FAM90A15 RPRM ACKR3 COX5AP2 WNT3A FAM90A9
FGF21 FAM184A MAGEB3 ATF4P4 PEX12P1 DACT2 MAGEA11 ZYXP1 AKR1B1P2 BMP2 VDAC1P11 OR2M7 CALM2 UBE2C MGST2 TMEM14B MRPL22 HMGA1P8 ABCC12 ACOX3 RPL6P29 SLCO2A1 ADRA2C CASP12 RFPL2
SERPINA9 KCNG1 CKS2 HDAC1P1 KRT18P33 IFNL3 CBX3P1 FST IHH RPS7 CRIPTO3 TRABD2B KRT18P1 SERHL2 GML MSH4 PITX2 AMELY COPS7B FABP5 NPPB FZD8 CTSV CRB3 NUDT4
UTF1 TCEAL9 CNTF SNRPCP9 TNN ERBB4 NTN3 CRIPTO H3C10 DNAJC15 SERPINB9 TCL1A VDAC1P1 ACSM4 RAB17 LHX1 DIAPH3 DTX1 CCNE1 TNXA VANGL1 SSX4 SSX4B PCNA RFC3
ST13P13 HAS2 EIF4A3 TUBBP5 C13orf42 STC1 SMO SOX15 DPPA3 CBX3P5 TBCA ZIC3 NAP1L4P3 CCDC127 OR14C36 THPO GAL GADD45A ZP4 NSMCE3 BCL2L10 LRRC37A12P WNT1 RPL35 KRT18
AURKA KRT18P48 SLC10A6 FGF16 TLX1 NLRP13 RTN4RL1 GTF2A2 LSM5 FBXO5 MAZ OR5M2P CMTM1 KPNA7 COL6A4P2 SEMA3E FOXI1 ARL6IP1 MSX2 MYBL2 TCL1B KRT40 EDA WNT6 DPPA5
TDP1 HMX1 RPS3AP34 LEUTX ATP5MC1P5 ACTL8 TBL1X EEF1GP8 KHDC3L TUBB7P ADRA1D GCNT1 XRCC3 SPATA2 PMS2P3 KHDC1P1 CCNG1 NAT2 DKK4 SNRPE LRRC3 HHEX SALL4 GPC4 ARHGEF16
SOCS5P3 IGHEP1 MRPS12 FGF4 FAHD2B OR52A1 NLRP4 CDC34 COX7BP2 SLC25A13 MAD2L1 ZAR1L IRF6 IDH1 KRT18P53 KRT18P29 OOEP FOXD3 CHCHD10 MCM5 PSMG1 TRIM28 GEMIN5 BOD1 TNFSF9
AGL E2F5 SRM IFNA7 POP7 KRT8 SRSF2 PRAMEF11 FOXL2 PAIP1 NFYAP1 H2AZ1 ZP2 SERINC5 KRT18P17 TUBB8P4 GPR37 H3-5 AURKC MAGEA2B DPPA3P2 PA2G4P2 NKX2-5 FREM1 PDHA1
GDF9 OR8G5 SOCS1 OVCH2 UBE2I KLF8 NMNAT1P3 PRAMEF4 TUBB8P7 CRIP1P3 CCNB1 FANCB CARM1 CNOT3 SKP2 TEAD2 MTA1 LGR5 ACCSL FIGLA RBBP4 TUBB8B CKS1B S100A13 DPPA3P1

Transcription factor: GSC (goosecoid homeobox)
